GO term: electron transport coupled proton transport
Species: Candida albicans SC5314
Database: Gene Ontology annotations
Description: The transport of protons against an electrochemical gradient, using energy from electron transport.
Identifier: GO:0015990
Parent terms: is a energy coupled proton transmembrane transport, against electrochemical gradient
Aspect: biological process
Evidence codes: IBA biological aspect of ancestor

Genes annotated directly (3):
- FESUR1 (Fesur1p): involved in, IBA
- NAD4 (NADH dehydrogenase subunit 4): involved in, IBA
- NAD5 (NADH dehydrogenase subunit 5): involved in, IBA
